Organism: Arabidopsis thaliana
Source: Gene Ontology annotations
Aspect: biological process
Evidence codes: IBA biological aspect of ancestor; IDA direct assay; IEA electronic annotation; IGI genetic interaction; IMP mutant phenotype; TAS traceable author statement

Genes annotated directly (14):
- AMI1 (amidase 1): involved in, IDA PMID:27135507
- AO1: acts upstream of or within, IMP PMID:9489015
- ASA1 (anthranilate synthase alpha subunit 1): acts upstream of or within, IGI with ASB1 PMID:15980261
- ASB1 (anthranilate synthase beta subunit 1): acts upstream of or within, IGI with ASA1 PMID:15980261
- AT1G80360 (Pyridoxal phosphate (PLP)-dependent transferases superfamily protein): acts upstream of or within, IMP PMID:23377040 | involved in, IMP PMID:26163189
- IAMT1 (IAA carboxylmethyltransferase 1): involved in, IMP PMID:16169896
- YUC1 (Flavin-binding monooxygenase family protein): acts upstream of or within, IMP PMID:11209081; IMP PMID:16818609 | involved in, IBA; IEA
- YUC2 (Flavin-binding monooxygenase family protein): acts upstream of or within, IMP PMID:11209081; IMP PMID:16818609 | involved in, IBA; IEA
- YUC3 (YUCCA 3): acts upstream of or within, IMP PMID:11209081 | involved in, IEA
- YUC4 (Flavin-binding monooxygenase family protein): acts upstream of or within, IMP PMID:16818609; IDA PMID:22233288 | involved in, IBA; IEA
- YUC5 (Flavin-binding monooxygenase family protein): acts upstream of or within, IMP PMID:16126863 | involved in, IBA; IEA
- YUC6 (Flavin-binding monooxygenase family protein): acts upstream of or within, IMP PMID:16818609 | involved in, IBA; IEA
- YUC8 (Flavin-binding monooxygenase family protein): acts upstream of or within, TAS PMID:19805390 | involved in, IBA; IEA
- YUC9 (YUCCA 9): involved in, IBA; IEA

Genes annotated directly: involved in, IEA (6):
YUC11, TAR1, YUC10, YUC7, TAA1, TAR2

Shown not to apply (2):
- AT4G05160 (AMP-dependent synthetase and ligase family protein): involved in, IDA PMID:15677481
- AT5G63380 (AMP-dependent synthetase and ligase family protein): involved in, IDA PMID:15677481

Further genes annotated to more specific terms (7):
SUR1, CYP83B1, CYP79B2, CYP79B3, NIT1, NIT2, TSB1

GO term: auxin biosynthetic process
The chemical reactions and pathways resulting in the formation of auxins, plant hormones that regulate aspects of plant growth.
Identifier: GO:0009851
Synonyms: auxin anabolism; auxin biosynthesis; auxin formation; auxin synthesis
Parent terms: is a auxin metabolic process; is a hormone biosynthetic process
Child terms with annotated genes: indoleacetic acid biosynthetic process (11)
